Relations of Homo sapiens YY1AP1 in MSigDB transcription factor motif sets, through Pathway Commons

YY1AP1 has its expression controlled by ESRRA; ETS2; HNF4A; IL10; IRF2; MEIS1; MYB; RELA; REPIN1; SF1; SP1; SREBF1; TFDP1; TGIF1; YY1.